# membrane insertase activity

Organism: Escherichia coli K-12
Source: Gene Ontology annotations
Aspect: molecular function
Evidence codes: IBA biological aspect of ancestor; IDA direct assay; IEA electronic annotation; IMP mutant phenotype

Binds transmembrane domain-containing proteins and mediates their integration into a membrane.

Genes annotated directly (2):
- yidC (membrane protein insertase YidC): enables, IMP PMID:10949305; IDA PMID:23872420; IEA; IBA
- yidD (membrane protein insertion efficiency factor): enables, IMP PMID:21803992; IBA

Complexes and other annotated entities (1):
- Holo-translocon SecYEG-SecDF-YajC-YidC complex: enables, IDA PMID:24550475

Identifier: GO:0032977
Parent terms: is a protein carrier activity
